Macrococcoides caseolyticum JCSC5402: curated Gene Ontology annotations
Source: UniProt-GOA
Evidence codes: IDA direct assay; ISS sequence or structural similarity

FAD binding (molecular function, GO:0071949)
- MCCL_0076 (Oleate hydratase): enables, IDA PMID:22203098

fatty acid binding (molecular function, GO:0005504)
- MCCL_0076: enables, IDA PMID:22203098

glycerol kinase activity (molecular function, GO:0004370)
- glpK (Glycerol kinase): enables, ISS

glycine-tRNA ligase activity (molecular function, GO:0004820)
- glyQS (Glycine--tRNA ligase): enables, ISS

oleate hydratase activity (molecular function, GO:0050151)
- MCCL_0076: enables, IDA PMID:22203098

protein dimerization activity (molecular function, GO:0046983)
- glyQS: enables, ISS

protein homodimerization activity (molecular function, GO:0042803)
- MCCL_0076: enables, IDA PMID:22203098

fatty acid metabolic process (biological process, GO:0006631)
- MCCL_0076: involved in, IDA PMID:22203098

glycerol metabolic process (biological process, GO:0006071)
- glpK: involved in, ISS
